Organism: Drosophila melanogaster
Source: Alliance of Genome Resources disease annotations
Evidence codes: IEA electronic annotation

Associated genes (1):
- Pex1 (Peroxin 1): implicated, CEC (P{lacW}Pex1<s4868>) PMID:21669930; CEC (Pex1<1>) PMID:21669930 | implicated via orthology, IEA based on PEX1 (Hsa)

Disease: peroxisome biogenesis disorder 1B
A peroxisome biogenesis disorder that is characterized by the overlapping phenotypes of neonatal adrenoleukodystrophy and infantile Refsum disease and that has material basis in homozygous or compound heterozygous mutation in the PEX1 gene on chromosome 7q21.
Identifier: DOID:0081240
Synonyms: PBD1B
Parent terms: is a autosomal recessive disease; is a peroxisomal biogenesis disorder
